Disease: Ichthyosis linearis circumflexa
Species: Homo sapiens
Database: DisGeNET, all sources
UMLS: C0265962
Class: Disease or Syndrome; Congenital Abnormality

Score 0.3 or more (2):
SPINK5 ST14

Score below 0.1, mostly text-mined (62):
KLK5, KLK7, FLG, DSG1, ELANE, NPHS1, VEGFA, NPHS2, APP, AVP, BTD, CDSN, CCR5, CTRL, ACE, DEFB4A, DRD4, EPO, ERBB2, FLNA, GBA1, GBA1LP, GH1, GPT, GYPA,
GYPB, GYPE, HRAS, ICAM1, IFNG, IL17A, IVL, KRAS, MIF, MT-CO2, PI3, POU5F1, KLK6, PTH, PTGS2, PTPN11, SPINK1, STAT3, TGM1, TNF, SOCS3, SOCS5, MERTK, IVNS1ABP, SUB1,
IL36B, IGHV1-12, ICOS, KLK14, IL22, NLRX1, IL33, IL17F, POU5F1P3, POU5F1P4, DEFB4B, MTCO2P12
